Gene set: Hypochondrogenesis
Species: Homo sapiens
Database: Harmonizome dataset DISEASES Text-mining Gene-Disease Association Evidence Scores 2025
Description: An osteochondrodysplasia that has_material_basis_in a mutation in the COL2A1 gene which affects bone growth and results_in a small body, hydrops fetalis, and abnormal ossification located_in vertebral column or located_in pelvis. The disease has_symptom enlarged abdomen. (Human Disease Ontology, DOID_0080044)
Set type: disease
Association: gene-disease associations from automated text-mining of biomedical literature
Measurement: association by text-mining

Genes (52):
- COL2A1 (collagen type II alpha 1 chain)
- MATN3 (matrilin 3)
- ACAN (aggrecan)
- COL11A2 (collagen type XI alpha 2 chain)
- COL9A1 (collagen type IX alpha 1 chain)
- SLC26A2 (solute carrier family 26 member 2)
- COL9A2 (collagen type IX alpha 2 chain)
- COL11A1 (collagen type XI alpha 1 chain)
- COL9A3 (collagen type IX alpha 3 chain)
- MATN1 (matrilin 1)
- COL10A1 (collagen type X alpha 1 chain)
- ASPN (asporin)
- COMP (cartilage oligomeric matrix protein)
- COL1A2 (collagen type I alpha 2 chain)
- FMOD (fibromodulin)
- COL1A1 (collagen type I alpha 1 chain)
- MAN2B1 (mannosidase alpha class 2B member 1)
- HGSNAT (heparan-alpha-glucosaminide N-acetyltransferase)
- NAGLU (N-acetyl-alpha-glucosaminidase)
- SLC17A5 (solute carrier family 17 member 5)
- EDIL3 (EGF like and discoidin domains 3)
- IHH (Indian hedgehog signaling molecule)
- MFSD8 (major facilitator superfamily domain containing 8)
- MANBA (mannosidase beta)
- FGFR3 (fibroblast growth factor receptor 3)
- SOWAHB (sosondowah ankyrin repeat domain family member B)
- COL5A2 (collagen type V alpha 2 chain)
- MSGN1 (mesogenin 1)
- CTSF (cathepsin F)
- PRG4 (proteoglycan 4)
- SGSH (N-sulfoglucosamine sulfohydrolase)
- IDUA (alpha-L-iduronidase)
- GALNS (galactosamine (N-acetyl)-6-sulfatase)
- DRAP1 (DR1 associated protein 1)
- COL7A1 (collagen type VII alpha 1 chain)
- FUCA1 (alpha-L-fucosidase 1)
- HYAL1 (hyaluronidase 1)
- CILP (cartilage intermediate layer protein)
- DNAJC5 (DnaJ heat shock protein family (Hsp40) member C5)
- SPATA20 (spermatogenesis associated 20)
- HSPG2 (heparan sulfate proteoglycan 2)
- SOX9 (SRY-box transcription factor 9)
- GTF2IRD2 (GTF2I repeat domain containing 2)
- GTF2IRD2B (GTF2I repeat domain containing 2B)
- CTNS (cystinosin, lysosomal cystine transporter)
- PRELP (proline and arginine rich end leucine rich repeat protein)
- COL5A1 (collagen type V alpha 1 chain)
- CCDC3 (coiled-coil domain containing 3)
- SPAM1 (sperm adhesion molecule 1)
- MBD3 (methyl-CpG binding domain protein 3)
- KRT85 (keratin 85)
- SFTA2 (surfactant associated 2)
